Organism: Drosophila melanogaster
Source: FlyEnrichr library GO Biological Process GeneRIF Predicted zscore
Set type: genes predicted for the term from their co-expression with genes already linked to it

Genes (77):
- msl-2 (male-specific lethal 2)
- rod (rough deal)
- DIP2 (DISCO Interacting Protein 2)
- Wnt5 (Wnt oncogene analog 5)
- Hem (HEM-protein)
- InR (Insulin-like receptor)
- unc-5 (unc-5)
- ush (u-shaped)
- kuz (kuzbanian)
- RasGAP1 (Ras GTPase activating protein 1)
- mTor (mechanistic Target of rapamycin)
- mon2 (monensin sensitivity 2)
- Nup214 (Nucleoporin 214kD)
- Bruce (BIR repeat containing ubiquitin-conjugating enzyme)
- shn (schnurri)
- spdo (sanpodo)
- yata (yata)
- Map205 (Microtubule-associated protein 205)
- pnr (pannier)
- Sos (Son of sevenless)
- Swip-1 (Swiprosin-1)
- ct (cut)
- Dscam1 (Down syndrome cell adhesion molecule 1)
- shot (short stop)
- Snup (Snurportin)
- Dark (Death-associated APAF1-related killer)
- trr (trithorax-related)
- mei-41 (meiotic 41)
- Gr5a (Gustatory receptor 5a)
- Gprk2 (G protein-coupled receptor kinase 2)
- Vps13 (Vacuolar protein sorting 13)
- ppk28 (pickpocket 28)
- zfh2 (Zn finger homeodomain 2)
- Ten-m (Tenascin major)
- wor (worniu)
- Piezo (piezo)
- kug (kugelei)
- Spc105R (Spc105-related)
- Apc (APC-like)
- tefu (telomere fusion)
- alpha-Spec (alpha Spectrin)
- Hipk (Homeodomain interacting protein kinase)
- puc (puckered)
- cmet (CENP-meta)
- kto (kohtalo)
- Sulf1 (Sulfated)
- klu (klumpfuss)
- pigs (pickled eggs)
- Prosap (prosap)
- Snoo (Sno oncogene)
- l(2)gd1 (lethal (2) giant discs 1)
- Kdm2 (Lysine demethylase 2)
- msps (mini spindles)
- robo1 (roundabout 1)
- Dcr-1 (Dicer-1)
- htt (huntingtin)
- mbc (myoblast city)
- Ge-1 (Ge-1)
- Asx (Additional sex combs)
- spen (split ends)
- Abl (Abl tyrosine kinase)
- poe (purity of essence)
- Nipped-A (Nipped-A)
- Ada2a (transcriptional Adaptor 2a)
- cher (cheerio)
- kst (karst)
- SREBP (Sterol regulatory element binding protein)
- chinmo (Chronologically inappropriate morphogenesis)
- stau (staufen)
- Dhc64C (Dynein heavy chain 64C)
- spg (sponge)
- fru (fruitless)
- Slik (Sterile20-like kinase)
- Src42A (Src oncogene at 42A)
- Patronin (patronin)
- pnt (pointed)
- kay (kayak)

Set: pupation (GO:0035074)
